Organism: Homo sapiens
Source: ChEA3 tissue library, innate immunity
Content: genes co-expressed with the factor in samples of this tissue

Co-expressed genes (300):
BCORP1, GFI1B, FBXW10, RP11-473P24.2, RP11-74M13.4, GOLGA2P9, CH17-8C20.5, TREH, RP11-1217F2.19, INMT, RPLP0P2, HYDIN2, C6orf15, L2HGDH, SLC15A1, RPL7P18, HNRNPA1P40, MYOG, ZNF527, CLBA1, PPIAL4G, FFAR2, FUT2, POTEM, FAM47DP,
HNRNPA1P54, EXD3, ZNF333, LENG9, MYLK3, AC073065.3, UBTFL11, PERM1, OCLN, SH2D3A, GOLGA6L2, MROH7, CHST12, AANAT, ETFBKMT, GAGE2A, PGBD4, EXOC3L1, NEK5, GCGR, RP1-321E8.5, SHISA9, CMB9-22P13.1, SAG, KLHL34,
CTD-2062F14.2, CIBAR1P2, KRT26, ZIM3, ZNF280B, TMEM68, RP11-484L7.1, FAM107A, RP11-344L13.1, ZNHIT1, SLC35G5, EXPH5, CACNA1A, KRT8P26, GAGE1, METTL21A, OTOL1, KCNJ6, SHH, TNR, ST8SIA5, PGM5P2, AC018696.1, RP11-331G2.6, PCDHA5,
ZNF26, RNFT2, CDKL1, BTBD9, H2BC26, ZBTB8B, SNX22, RAET1E, CYB5R5, COL28A1, CA5A, PTPN14, RIC8B, RPS6KA5, PIGR, CRPPA, GCNT3, RP11-350O14.18, DCD, LGI4, ZNF774, HLA-V, DEFB105A, TMEM144, RP11-15D14.1,
KRT15, CDIN1, CEP41, TRIM72, LYPD5, MS4A2, CNKSR3, B3GNT9, KLB, CFAP92, MAB21L3, RP5-994D16.11, C2CD3, TMEM184A, ZNF688, RPSAP48, CELP, SIX3, FBXO27, SPP2, DEPDC4, SCYL3, PLA2R1, NAP1L6P, CPEB1,
SHOX, CTD-3020H12.3, POTEC, ZSWIM1, COL8A1, SCRG1, MTHFD2P1, DDX51, CERS3, WFDC1, NPFFR1, ABCC9, CYP4F8, C15orf40, PRDM7, MYO15A, BCL2L15, GSTO2, GDPGP1, RP11-578F21.4, FRG2, GRAMD4P3, ZC3H8, CTC-479C5.12, DPP6,
GSDMB, VWDE, PPM1K, RBM22P2, ASB3, DDX52, RHD, VN2R3P, RHBG, WDR43, ZNF891, SRGAP1, ABCB10P4, AC008565.1, ZNF506, RP11-439I14.3, XKR9, SLC3A1, SLC26A4, RP11-953B20.2, LYRM1, ISG15, RP11-229P13.2, GJD2, BORCS8,
RP13-13A3.1, RP11-529J17.3, MCF2L2, MRPS17, RPL23AP86, POLR1C, LDB3, ALG14, SPINK9, ADAMTSL3, TRIM41, RAD9A, FOLH1, GUSBP3, NSRP1P1, MYO10, TMPRSS4, PDZD7, ANK3, ZNF611, RP11-358L22.2, LRIT3, RP11-432M8.6, SPMIP5, TBC1D8B,
UBXN6, RP11-747H7.1, ACSL6, ZNF546, POU2AF1, ZBTB25, OR9Q1, PLAG1, RP11-113I24.1, RP11-451G4.2, ZDHHC14, H4C15, REXO1L1P, C4orf36, RP11-24B13.2, FLRT2, CNR2, WDR31, C16orf89, AC006509.7, HAUS8P1, RP11-354K4.1, RP11-324H7.1, CNDP1, CCDC24,
RP11-38O23.4, FRK, DNAJC19P4, OPHN1, TACC2, MRPS23, GGT6, SYT14, PCDHB1, OR7C2, ZNF442, AC074141.3, ZNF835, RP11-57C19.6, HOGA1, GOLGA6L6, LRCH3, CCBE1, RPS3AP46, ARHGEF26, SPATA17, ONECUT3, RP11-324J13.3, RP11-290O12.1, CLDN11,
ANXA8L1, KLK2, SLC24A2, PLD5, NOS1, ARID5B, SHISA2, ZNF829, AC079753.4, PLPP2, NAALADL2, RIMS2, AC004386.4, CDKL5, NOTO, EFCAB11, ATAD3C, CFAP54, NEUROD1, PHKG1, SENP5, FAM221A, U2AF1L4, ZNF268, CHST6,
KLRD1, TREX2, OR4D7P, GEMIN6, CACNA1D, NMD3, SCLY, MGA, MGAT4C, MARCKSL1P2, SERF1AP1, RP11-307A17.2, Z97634.3, SLC4A5, MANSC1, DRC11L, GMEB1, CYP3A5, ABCB10P1, INO80C, OSBPL6, DSG3, CTC-329H14.1, PIGP, TMEM78

Transcription factor: ARX (aristaless related homeobox)
